# ventral spinal cord development

Organism: Danio rerio
Source: Gene Ontology annotations
Aspect: biological process
Evidence codes: IMP mutant phenotype

The process whose specific outcome is the progression of the ventral region of the spinal cord over time, from its formation to the mature structure. The neurons of the ventral region of the mature spinal cord participate in motor output.

Genes annotated directly (1):
- nos1 (nitric oxide synthase 1 (neuronal)): acts upstream of or within, IMP PMID:21159953

Further genes annotated to more specific terms (36):
nkx2-9 smo dla nkx6-2 dld prdm12b foxn4 sulf2a gli1 scgn notch1b igf1rb sfpq evx1 dlc mnx2b zc4h2 drd4a isl1a shha gan lhx3 gata2a cox5ab lhx4
insm1a znf488 clp1 sox2 igf1ra tal2 nkx2.2a gata3 tbx6 mib1 notch1a

Identifier: GO:0021517
Parent terms: is a animal gross anatomical part developmental process; part of spinal cord development
Child terms with annotated genes: ventral spinal cord interneuron differentiation (19); spinal cord motor neuron differentiation (21)
